Organism: Homo sapiens
Source: Gene Ontology annotations
Aspect: biological process
Evidence codes: ISS sequence or structural similarity

Genes annotated directly (1):
- ADH4: involved in, ISS

Further genes annotated to more specific terms (37):
- HAO1 (hydroxyacid oxidase 1)
- AKR1D1 (aldo-keto reductase family 1 member D1)
- AKR1B10 (aldo-keto reductase family 1 member B10)
- GK5 (glycerol kinase 5)
- SORD (sorbitol dehydrogenase)
- ACSS2 (acyl-CoA synthetase short chain family member 2)
- SNX17 (sorting nexin 17)
- NUDT4B (nudix hydrolase 4B)
- SULT2A1 (sulfotransferase family 2A member 1)
- SULT1A1 (sulfotransferase family 1A member 1)
- GK3 (glycerol kinase 3)
- MIOX (myo-inositol oxygenase)
- GPD2 (glycerol-3-phosphate dehydrogenase 2)
- GK2 (glycerol kinase 2)
- ALDH3B2 (aldehyde dehydrogenase 3 family member B2)
- SCARF1 (scavenger receptor class F member 1)
- SULT1B1 (sulfotransferase family 1B member 1)
- ACSS1 (acyl-CoA synthetase short chain family member 1)
- AKR1C3 (aldo-keto reductase family 1 member C3)
- CYP46A1 (cytochrome P450 family 46 subfamily A member 1)
- NUDT4 (nudix hydrolase 4)
- ALDH3B1 (aldehyde dehydrogenase 3 family member B1)
- SULT1A3 (sulfotransferase family 1A member 3)
- TKFC (triokinase and FMN cyclase)
- CYP27A1 (cytochrome P450 family 27 subfamily A member 1)
- NUDT3 (nudix hydrolase 3)
- ALDH1B1 (aldehyde dehydrogenase 1 family member B1)
- SULT1C4 (sulfotransferase family 1C member 4)
- NUDT10 (nudix hydrolase 10)
- ALDH2 (aldehyde dehydrogenase 2 family member)
- GK (glycerol kinase)
- CYP39A1 (cytochrome P450 family 39 subfamily A member 1)
- CYP7A1 (cytochrome P450 family 7 subfamily A member 1)
- SULT1E1 (sulfotransferase family 1E member 1)
- NUDT11 (nudix hydrolase 11)
- NTSR1 (neurotensin receptor 1)
- SULT1A2 (sulfotransferase family 1A member 2)

GO term: alcohol catabolic process
The chemical reactions and pathways resulting in the breakdown of alcohols, any of a class of compounds containing one or more hydroxyl groups attached to a saturated carbon atom.
Identifier: GO:0046164
Synonyms: alcohol breakdown; alcohol catabolism; alcohol degradation
Parent terms: is a alcohol metabolic process; is a small molecule catabolic process
Child terms with annotated genes: cholesterol catabolic process (7); polyprenol catabolic process (2); primary alcohol catabolic process (16); polyol catabolic process (14)
